# PMC2811176__F2

Organism: Homo sapiens
Source: Harmonizome dataset PFOCR Pathway Figure Associations 2024
Set type: pathway
Association: protein-pathway associations extracted from figures in published literature
Measurement: association by literature curation

Cytosine Methylation Dysregulation in Neonates Following Intrauterine Growth Restriction (Pathway Figure Optical Character Recognition, )

Genes (27):
- BUD31 (BUD31 spliceosome associated protein)
- CECR2 (CECR2 histone acetyl-lysine reader)
- CPN1 (carboxypeptidase N subunit 1)
- CRY1 (cryptochrome circadian regulator 1)
- DHX8 (DEAH-box helicase 8)
- FAM110B (family with sequence similarity 110 member B)
- FGF2 (fibroblast growth factor 2)
- HNF4A (hepatocyte nuclear factor 4 alpha)
- INO80D (INO80 complex subunit D)
- KNG1 (kininogen 1)
- LPIN3 (lipin 3)
- MAP3K3 (mitogen-activated protein kinase kinase kinase 3)
- MPRIP (myosin phosphatase Rho interacting protein)
- MRTO4 (MRT4 homolog, ribosome maturation factor)
- NOC3L (NOC3 like DNA replication regulator)
- PPARA (peroxisome proliferator activated receptor alpha)
- PRICKLE4 (prickle planar cell polarity protein 4)
- RSF1 (remodeling and spacing factor 1)
- RUVBL2 (RuvB like AAA ATPase 2)
- SLC35A1 (solute carrier family 35 member A1)
- SLC35A5 (solute carrier family 35 member A5)
- SPAST (spastin)
- TGFB1 (transforming growth factor beta 1)
- TSKU (tsukushi, small leucine rich proteoglycan)
- WRNIP1 (WRN helicase interacting protein 1)
- XPNPEP2 (X-prolyl aminopeptidase 2)
- ZNHIT6 (zinc finger HIT-type containing 6)

Study: PMC2811176
Link: https://pfocr.wikipathways.org/figures/PMC2811176__F2.html
